PD137334
Homo sapiens, Probes & Drugs

Targets (4):
- FGFR1 (fibroblast growth factor receptor 1): covalent; biochemical pActivity 9.04
- FGFR2 (fibroblast growth factor receptor 2): covalent; biochemical pActivity 8.56
- FGFR3 (fibroblast growth factor receptor 3): covalent; biochemical pActivity 7.94
- FGFR4 (fibroblast growth factor receptor 4): covalent; biochemical pActivity 6.42
